Organism: Homo sapiens
Source: Enrichr library Virus-Host PPI P-HIPSTer 2020
Set type: human proteins that interact, or are predicted to interact, with a virus or viral protein
Resource: http://phipster.org/

Genes (20):
- YWHAQ (tyrosine 3-monooxygenase/tryptophan 5-monooxygenase activation protein theta)
- LILRB1 (leukocyte immunoglobulin like receptor B1)
- YWHAH (tyrosine 3-monooxygenase/tryptophan 5-monooxygenase activation protein eta)
- SRC (SRC proto-oncogene, non-receptor tyrosine kinase)
- STAT1 (signal transducer and activator of transcription 1)
- CTNNB1 (catenin beta 1)
- CD8A (CD8 subunit alpha)
- YWHAZ (tyrosine 3-monooxygenase/tryptophan 5-monooxygenase activation protein zeta)
- CDK2 (cyclin dependent kinase 2)
- BRCA1 (BRCA1 DNA repair associated)
- STAT3 (signal transducer and activator of transcription 3)
- ATM (ATM serine/threonine kinase)
- YWHAG (tyrosine 3-monooxygenase/tryptophan 5-monooxygenase activation protein gamma)
- YWHAE (tyrosine 3-monooxygenase/tryptophan 5-monooxygenase activation protein epsilon)
- SFN (stratifin)
- YWHAB (tyrosine 3-monooxygenase/tryptophan 5-monooxygenase activation protein beta)
- GRB2 (growth factor receptor bound protein 2)
- CSNK2A1 (casein kinase 2 alpha 1)
- TRIB3 (tribbles pseudokinase 3)
- PFAS (phosphoribosylformylglycinamidine synthase)

Set: Human coronavirus HKU1 nucleocapsid phosphoprotein (gene: N)
